Organism: Mus musculus
Source: miEAA, GO Annotations indirect mature

microRNAs (18):
- mmu-miR-149-5p
- mmu-miR-181a-5p
- mmu-miR-10a-5p
- mmu-miR-340-5p
- mmu-miR-5113
- mmu-miR-3057-3p
- mmu-miR-425-5p
- mmu-miR-3572-3p
- mmu-miR-384-3p
- mmu-miR-450b-3p
- mmu-miR-3082-5p
- mmu-miR-298-5p
- mmu-miR-1953
- mmu-miR-3090-3p
- mmu-let-7b-5p
- mmu-miR-10b-5p
- mmu-miR-3100-5p
- mmu-miR-129-5p

microRNA set: cerebellar neuron development (GO:0098749)
